GOBP_MUSCLE_CELL_PROLIFERATION
Homo sapiens, MSigDB 2026.2.Hs, GO biological process

muscle cell proliferation

Exact source: GO:0033002

Members (212):
ABL1, ACE2, ADAMTS1, ADIPOQ, AIF1, AKIRIN1, AKT1, ANG, ANGPT1, APLN, APOD, APOE, BMP10, BMP2, BMP4, BMPR1A, BMPR2, CCL5, CCN3, CCN4, CCNB1, CDH13, CDK1, CDKN1A, CDKN1B,
CFLAR, CNN1, CTNNB1, CTNNBIP1, CX3CL1, CYBA, DDIT3, DDR2, DIPK2A, DNMT1, EDN1, EFEMP2, ELANE, ELN, EPHB1, ERBB4, EREG, ERN1, FES, FGF2, FGF9, FGFR2, FOS, FOXJ2, FOXP1,
GJA1, GLI1, GNAI2, GPER1, GSTP1, HBEGF, HDAC1, HES5, HMOX1, HPGD, HTR1B, ID2, IFNG, IGF1, IGFBP3, IGFBP5, IL10, IL12A, IL12B, IL13, IL18, IL6, IL6R, IRAK1, IRAK4,
ITGA2, ITGB3, JAK2, JUN, KCNK2, KLF4, KRAS, LDLRAP1, MAP3K7, MDM2, MEF2C, MEF2D, MEGF10, MFN2, MIR1-1, MIR1298, MIR130A, MIR133A1, MIR135B, MIR137, MIR140, MIR143, MIR145, MIR146A, MIR15A,
MIR17, MIR182, MIR185, MIR199A1, MIR199B, MIR19B1, MIR200B, MIR204, MIR208A, MIR20A, MIR21, MIR214, MIR221, MIR222, MIR223, MIR26A1, MIR27A, MIR27B, MIR301A, MIR339, MIR34A, MIR362, MIR424, MIR448, MIR4632,
MIR499A, MIR503, MIR509-1, MIR548C, MIR590, MIR638, MIR665, MIR873, MIR96, MMP2, MMP9, MNAT1, MSTN, MYB, MYD88, MYOCD, MYOG, NAA35, NDRG4, NOG, NOTCH1, NOTCH3, NOX1, NPPC, NPR1,
NPY5R, NR4A3, NRG1, OGN, P2RY6, PAK1, PDCD4, PDE1A, PDGFB, PDGFD, PDGFRB, PHB1, PIK3CA, PIK3R1, PIM1, PPARD, PPARG, PPARGC1A, PRKCA, PRKDC, PRKG1, PRNP, PTEN, PTGIR, RBP4,
RBPJ, RBPMS2, RGCC, RGS5, RUNX1, S1PR1, SERPINF2, SF1, SIX1, SIX5, SKI, SOD2, STAT3, TACR1, TAFA5, TBX2, TBX20, TBX5, TCF7L2, TERT, TGFB1, TGFB2, TGFB3, TGFBR1, TGFBR3,
THBS1, TNF, TNFAIP3, TP73, TPM1, TRIB1, VGLL4, XBP1, XRCC5, XRCC6, YAP1, ZFPM2
